Organism: Drosophila melanogaster
Source: Gene Ontology annotations
Aspect: biological process
Evidence codes: IGI genetic interaction; IMP mutant phenotype

Genes annotated directly (6):
- BicD (Bicaudal D): involved in, IMP PMID:20111007
- Cad99C (Cadherin 99C): involved in, IMP PMID:25639794
- inaC (inactivation no afterpotential C): involved in, IGI with Pkc53E PMID:25639794
- lap (like-AP180): involved in, IMP PMID:24456281
- norpA (no receptor potential A): involved in, IMP PMID:25639794
- Pkc53E (Protein C kinase 53E): involved in, IGI with inaC PMID:25639794

GO term: positive regulation of clathrin-dependent endocytosis
Any process that activates or increases the frequency, rate or extent of clathrin-mediated endocytosis.
Identifier: GO:2000370
Synonyms: positive regulation of clathrin coated pit-dependent endocytosis; positive regulation of clathrin-mediated endocytosis
Parent terms: is a positive regulation of receptor-mediated endocytosis; is a regulation of clathrin-dependent endocytosis
Regulates: positively regulates clathrin-dependent endocytosis
